glycine decarboxylation via glycine cleavage system (GO:0019464)
Mus musculus, miEAA, GO Annotations indirect mature

microRNAs (1):
- mmu-miR-362-5p
